Relations of Homo sapiens NPSR1 in curated interaction databases, through Pathway Commons

NPSR1 interacts with ATP5F1A (IntAct/BioGRID) [PMID 28298427]; CCT2 (IntAct/BioGRID) [PMID 28298427]; CRAT (BioGRID) [PMID 33961781]; CRYBG1 (BioGRID) [PMID 33961781]; CSNK1D (BioGRID) [PMID 33961781]; DUSP14 (BioGRID) [PMID 33961781]; ECHDC1 (BioGRID) [PMID 33961781]; ENTPD6 (IntAct/BioGRID) [PMID 28298427]; GABARAPL2 (IntAct/BioGRID) [PMID 28298427]; H2AX (BioGRID) [PMID 33961781]; HEPHL1 (BioGRID) [PMID 33961781]; HLA-C (IntAct/BioGRID) [PMID 28298427]; IPO13 (IntAct/BioGRID) [PMID 28298427]; LRRC15 (BioGRID) [PMID 33961781]; LYG2 (BioGRID) [PMID 33961781]; LYPLA2 (BioGRID) [PMID 33961781]; MFSD10 (IntAct/BioGRID) [PMID 28298427]; OTUB2 (BioGRID) [PMID 33961781]; PADI3 (BioGRID) [PMID 33961781]; PGM2L1 (IntAct/BioGRID) [PMID 28298427]; PKP3 (BioGRID) [PMID 33961781]; PMPCB (IntAct/BioGRID) [PMID 28298427]; PPP2R1B (BioGRID) [PMID 33961781]; PRR36 (IntAct/BioGRID) [PMID 28298427]; RABGGTB (IntAct/BioGRID) [PMID 28298427].
NPSR1 interacts with SELENBP1 (BioGRID) [PMID 33961781]; SERPINB13 (BioGRID) [PMID 33961781]; SLC3A2 (IntAct/BioGRID) [PMID 28298427]; SLC41A3 (IntAct/BioGRID) [PMID 28298427]; TERF2IP (IntAct/BioGRID) [PMID 28298427]; TMED10 (IntAct/BioGRID) [PMID 28298427]; TMEM101 (IntAct/BioGRID) [PMID 28298427]; TRIM29 (BioGRID) [PMID 33961781]; VSIG8 (BioGRID) [PMID 33961781].